Organism: Homo sapiens
Source: CellMarker 2.0 (part 1 of 9)
Tissue: Fetal kidney
Condition: normal

Marker genes (4882):
- AAGAB: single-cell sequencing (PMID 30093597)
- AAK1: single-cell sequencing (PMID 30093597)
- AAMP: single-cell sequencing (PMID 30093597)
- AASDHPPT: single-cell sequencing (PMID 30093597)
- AATF: single-cell sequencing (PMID 30093597)
- ABCA5: single-cell sequencing (PMID 30093597)
- ABCA7: single-cell sequencing (PMID 30093597)
- ABCB1: single-cell sequencing (PMID 30093597)
- ABCB7: single-cell sequencing (PMID 30093597)
- ABCE1: single-cell sequencing (PMID 30093597)
- ABCF1: single-cell sequencing (PMID 30093597)
- ABCF2: single-cell sequencing (PMID 30093597)
- ABHD14B: single-cell sequencing (PMID 30093597)
- ABHD15: single-cell sequencing (PMID 30093597)
- ABHD17A: single-cell sequencing (PMID 30093597)
- ABHD17B: single-cell sequencing (PMID 30093597)
- ABHD2: single-cell sequencing (PMID 30093597)
- ABHD3: single-cell sequencing (PMID 30093597)
- ABI1: single-cell sequencing (PMID 30093597)
- ABI3: single-cell sequencing (PMID 30093597)
- ABLIM1: single-cell sequencing (PMID 30093597)
- ABRACL: single-cell sequencing (PMID 30093597)
- ABT1 (activator of basal transcription 1): single-cell sequencing (PMID 30093597)
- ABTB1: single-cell sequencing (PMID 30093597)
- AC002467.7: single-cell sequencing (PMID 30093597)
- AC004069.2: single-cell sequencing (PMID 30093597)
- AC006369.2: single-cell sequencing (PMID 30093597)
- AC009403.2: single-cell sequencing (PMID 30093597)
- AC009501.4: single-cell sequencing (PMID 30093597)
- AC069363.1: single-cell sequencing (PMID 30093597)
- AC079922.3: single-cell sequencing (PMID 30093597)
- AC090498.1: single-cell sequencing (PMID 30093597)
- AC092580.4: single-cell sequencing (PMID 30093597)
- AC104699.1: single-cell sequencing (PMID 30093597)
- AC104820.2: single-cell sequencing (PMID 30093597)
- AC113189.5: single-cell sequencing (PMID 30093597)
- AC113404.1: single-cell sequencing (PMID 30093597)
- AC116366.6: single-cell sequencing (PMID 30093597)
- AC131056.3: single-cell sequencing (PMID 30093597)
- AC137932.4: single-cell sequencing (PMID 30093597)
- AC241585.2: single-cell sequencing (PMID 30093597)
- AC245100.1: single-cell sequencing (PMID 30093597)
- ACAA1: single-cell sequencing (PMID 30093597)
- ACAA2: single-cell sequencing (PMID 30093597)
- ACAD8: single-cell sequencing (PMID 30093597)
- ACADM: single-cell sequencing (PMID 30093597)
- ACADSB (acyl-CoA dehydrogenase short/branched chain): single-cell sequencing (PMID 30093597)
- ACADVL: single-cell sequencing (PMID 30093597)
- ACAP1: single-cell sequencing (PMID 30093597)
- ACAP2: single-cell sequencing (PMID 30093597)
- ACAT1: single-cell sequencing (PMID 30093597)
- ACAT2: single-cell sequencing (PMID 30093597)
- ACBD3: single-cell sequencing (PMID 30093597)
- ACBD6: single-cell sequencing (PMID 30093597)
- ACD: single-cell sequencing (PMID 30093597)
- ACIN1 (apoptotic chromatin condensation inducer 1): single-cell sequencing (PMID 30093597)
- ACLY: single-cell sequencing (PMID 30093597)
- ACO2: single-cell sequencing (PMID 30093597)
- ACOT2: single-cell sequencing (PMID 30093597)
- ACOT4: single-cell sequencing (PMID 30093597)
- ACOX1: single-cell sequencing (PMID 30093597)
- ACP1: single-cell sequencing (PMID 30093597)
- ACSS1: single-cell sequencing (PMID 30093597)
- ACTG1: single-cell sequencing (PMID 30093597)
- ACTN4: single-cell sequencing (PMID 30093597)
- ACTR10: single-cell sequencing (PMID 30093597)
- ACTR1A: single-cell sequencing (PMID 30093597)
- ACTR1B: single-cell sequencing (PMID 30093597)
- ACTR2: single-cell sequencing (PMID 30093597)
- ACTR3: single-cell sequencing (PMID 30093597)
- ACYP2: single-cell sequencing (PMID 30093597)
- ADA: single-cell sequencing (PMID 30093597)
- ADAM10: single-cell sequencing (PMID 30093597)
- ADAM12: single-cell sequencing (PMID 30093597)
- ADAM8: single-cell sequencing (PMID 30093597)
- ADAR (adenosine deaminase RNA specific): single-cell sequencing (PMID 30093597)
- ADD1: single-cell sequencing (PMID 30093597)
- ADD3: single-cell sequencing (PMID 30093597)
- ADGRD2: single-cell sequencing (PMID 30093597)
- ADGRE5: single-cell sequencing (PMID 30093597)
- ADGRG1: single-cell sequencing (PMID 30093597)
- ADGRG3: single-cell sequencing (PMID 30093597)
- ADGRG5: single-cell sequencing (PMID 30093597)
- ADH5: single-cell sequencing (PMID 30093597)
- ADHFE1: single-cell sequencing (PMID 30093597)
- ADIPOR2: single-cell sequencing (PMID 30093597)
- ADNP: single-cell sequencing (PMID 30093597)
- ADPGK: single-cell sequencing (PMID 30093597)
- ADRB2: single-cell sequencing (PMID 30093597)
- ADRM1: single-cell sequencing (PMID 30093597)
- ADSS2: reported as ADSS; single-cell sequencing (PMID 30093597)
- ADTRP: single-cell sequencing (PMID 30093597)
- AFG2A: single-cell sequencing (PMID 30093597)
- AFG3L2: single-cell sequencing (PMID 30093597)
- AGAP2: single-cell sequencing (PMID 30093597)
- AGGF1: single-cell sequencing (PMID 30093597)
- AGK: single-cell sequencing (PMID 30093597)
- AGMAT (agmatinase (putative)): single-cell sequencing (PMID 30093597)
- AGO2: single-cell sequencing (PMID 30093597)
- AGO3: single-cell sequencing (PMID 30093597)
- AGPAT4: single-cell sequencing (PMID 30093597)
- AGPAT5: single-cell sequencing (PMID 30093597)
- AGPS: single-cell sequencing (PMID 30093597)
- AGT: single-cell sequencing (PMID 30093597)
- AGTPBP1: single-cell sequencing (PMID 30093597)
- AGTRAP: single-cell sequencing (PMID 30093597)
- AHI1: single-cell sequencing (PMID 30093597)
- AHNAK: single-cell sequencing (PMID 30093597)
- AHSA1: single-cell sequencing (PMID 30093597)
- AIFM1 (apoptosis inducing factor mitochondria associated 1): single-cell sequencing (PMID 30093597)
- AIMP1: single-cell sequencing (PMID 30093597)
- AIP: single-cell sequencing (PMID 30093597)
- AIRIM: single-cell sequencing (PMID 30093597)
- AK2: single-cell sequencing (PMID 30093597)
- AK3 (adenylate kinase 3): single-cell sequencing (PMID 30093597)
- AK5: single-cell sequencing (PMID 30093597)
- AKAP13: single-cell sequencing (PMID 30093597)
- AKAP17A: single-cell sequencing (PMID 30093597)
- AKAP5: single-cell sequencing (PMID 30093597)
- AKAP7: single-cell sequencing (PMID 30093597)
- AKAP8: single-cell sequencing (PMID 30093597)
- AKAP8L: single-cell sequencing (PMID 30093597)
- AKAP9: single-cell sequencing (PMID 30093597)
- AKIRIN1: single-cell sequencing (PMID 30093597)
- AKIRIN2 (akirin 2): single-cell sequencing (PMID 30093597)
- AKNA: single-cell sequencing (PMID 30093597)
- AKR1B1: single-cell sequencing (PMID 30093597)
- AKR1C3: single-cell sequencing (PMID 30093597)
- AKR7A2: single-cell sequencing (PMID 30093597)
- AKT2: single-cell sequencing (PMID 30093597)
- AKTIP (AKT interacting protein): single-cell sequencing (PMID 30093597)
- AL356585.2: single-cell sequencing (PMID 30093597)
- AL592183.1: single-cell sequencing (PMID 30093597)
- ALAS1: single-cell sequencing (PMID 30093597)
- ALDOA: single-cell sequencing (PMID 30093597)
- ALDOC: single-cell sequencing (PMID 30093597)
- ALG1 (ALG1 chitobiosyldiphosphodolichol beta-mannosyltransferase): single-cell sequencing (PMID 30093597)
- ALG12 (ALG12 alpha-1,6-mannosyltransferase): single-cell sequencing (PMID 30093597)
- ALG13: single-cell sequencing (PMID 30093597)
- ALG5: single-cell sequencing (PMID 30093597)
- ALG6: single-cell sequencing (PMID 30093597)
- ALKBH3: single-cell sequencing (PMID 30093597)
- ALKBH5: single-cell sequencing (PMID 30093597)
- ALKBH6: single-cell sequencing (PMID 30093597)
- ALKBH7: single-cell sequencing (PMID 30093597)
- ALOX5AP: single-cell sequencing (PMID 30093597)
- ALYREF: single-cell sequencing (PMID 30093597)
- AMZ2: single-cell sequencing (PMID 30093597)
- ANAPC1: single-cell sequencing (PMID 30093597)
- ANAPC11: single-cell sequencing (PMID 30093597)
- ANAPC15: single-cell sequencing (PMID 30093597)
- ANAPC16 (anaphase promoting complex subunit 16): single-cell sequencing (PMID 30093597)
- ANAPC5: single-cell sequencing (PMID 30093597)
- ANGEL2: single-cell sequencing (PMID 30093597)
- ANKH: single-cell sequencing (PMID 30093597)
- ANKHD1: single-cell sequencing (PMID 30093597)
- ANKLE2: single-cell sequencing (PMID 30093597)
- ANKRA2: single-cell sequencing (PMID 30093597)
- ANKRD10: single-cell sequencing (PMID 30093597)
- ANKRD11: single-cell sequencing (PMID 30093597)
- ANKRD12: single-cell sequencing (PMID 30093597)
- ANKRD13A: single-cell sequencing (PMID 30093597)
- ANKRD17: single-cell sequencing (PMID 30093597)
- ANKRD36: single-cell sequencing (PMID 30093597)
- ANKRD36B: single-cell sequencing (PMID 30093597)
- ANKRD44: single-cell sequencing (PMID 30093597)
- ANKRD49: single-cell sequencing (PMID 30093597)
- ANKS3: single-cell sequencing (PMID 30093597)
- ANKZF1: single-cell sequencing (PMID 30093597)
- ANP32A: single-cell sequencing (PMID 30093597)
- ANP32B: single-cell sequencing (PMID 30093597)
- ANP32E: single-cell sequencing (PMID 30093597)
- ANTKMT: reported as FAM173A; single-cell sequencing (PMID 30093597)
- ANXA11: single-cell sequencing (PMID 30093597)
- ANXA2: single-cell sequencing (PMID 30093597)
- ANXA2R (annexin A2 receptor): single-cell sequencing (PMID 30093597)
- ANXA6: single-cell sequencing (PMID 30093597)
- ANXA7: single-cell sequencing (PMID 30093597)
- AOAH: single-cell sequencing (PMID 30093597)
- AP000476.1: single-cell sequencing (PMID 30093597)
- AP003774.1: single-cell sequencing (PMID 30093597)
- AP1G1: single-cell sequencing (PMID 30093597)
- AP1G2: single-cell sequencing (PMID 30093597)
- AP1M1: single-cell sequencing (PMID 30093597)
- AP1S3: single-cell sequencing (PMID 30093597)
- AP2A1: single-cell sequencing (PMID 30093597)
- AP2M1: single-cell sequencing (PMID 30093597)
- AP2S1: single-cell sequencing (PMID 30093597)
- AP3D1: single-cell sequencing (PMID 30093597)
- AP3M1: single-cell sequencing (PMID 30093597)
- AP3S1: single-cell sequencing (PMID 30093597)
- AP4B1: single-cell sequencing (PMID 30093597)
- AP5Z1: single-cell sequencing (PMID 30093597)
- APBA2: single-cell sequencing (PMID 30093597)
- APBA3: single-cell sequencing (PMID 30093597)
- APBB1: single-cell sequencing (PMID 30093597)
- APBB1IP: single-cell sequencing (PMID 30093597)
- APEH: single-cell sequencing (PMID 30093597)
- APEX1: single-cell sequencing (PMID 30093597)
- APH1A: single-cell sequencing (PMID 30093597)
- API5: single-cell sequencing (PMID 30093597)
- APMAP: single-cell sequencing (PMID 30093597)
- APOBEC3C: single-cell sequencing (PMID 30093597)
- APOBEC3D: single-cell sequencing (PMID 30093597)
- APOBEC3F (apolipoprotein B mRNA editing enzyme catalytic subunit 3F): single-cell sequencing (PMID 30093597)
- APOBEC3G: single-cell sequencing (PMID 30093597)
- APOBEC3H: single-cell sequencing (PMID 30093597)
- APOBR: single-cell sequencing (PMID 30093597)
- APOL1: single-cell sequencing (PMID 30093597)
- APOL2: single-cell sequencing (PMID 30093597)
- APOL3: single-cell sequencing (PMID 30093597)
- APOL6: single-cell sequencing (PMID 30093597)
- APRT: single-cell sequencing (PMID 30093597)
- AQP3: single-cell sequencing (PMID 30093597)
- AQR: single-cell sequencing (PMID 30093597)
- ARAF: single-cell sequencing (PMID 30093597)
- ARAP2: single-cell sequencing (PMID 30093597)
- ARB2A: single-cell sequencing (PMID 30093597)
- ARCN1: single-cell sequencing (PMID 30093597)
- AREG: single-cell sequencing (PMID 30093597)
- ARF1 (ARF GTPase 1): single-cell sequencing (PMID 30093597)
- ARF3: single-cell sequencing (PMID 30093597)
- ARF4: single-cell sequencing (PMID 30093597)
- ARF4-AS1: single-cell sequencing (PMID 30093597)
- ARF5: single-cell sequencing (PMID 30093597)
- ARF6: single-cell sequencing (PMID 30093597)
- ARFGAP2: single-cell sequencing (PMID 30093597)
- ARFGAP3: single-cell sequencing (PMID 30093597)
- ARFGEF1: single-cell sequencing (PMID 30093597)
- ARFRP1: single-cell sequencing (PMID 30093597)
- ARGLU1: single-cell sequencing (PMID 30093597)
- ARHGAP10 (Rho GTPase activating protein 10): single-cell sequencing (PMID 30093597)
- ARHGAP15: single-cell sequencing (PMID 30093597)
- ARHGAP25: single-cell sequencing (PMID 30093597)
- ARHGAP26: single-cell sequencing (PMID 30093597)
- ARHGAP30: single-cell sequencing (PMID 30093597)
- ARHGAP35: single-cell sequencing (PMID 30093597)
- ARHGAP4: single-cell sequencing (PMID 30093597)
- ARHGAP45: reported as HMHA1; single-cell sequencing (PMID 30093597)
- ARHGAP9: single-cell sequencing (PMID 30093597)
- ARHGDIA (Rho GDP dissociation inhibitor alpha): single-cell sequencing (PMID 30093597)
- ARHGDIB: single-cell sequencing (PMID 30093597)
- ARHGEF1: single-cell sequencing (PMID 30093597)
- ARHGEF10: single-cell sequencing (PMID 30093597)
- ARHGEF2: single-cell sequencing (PMID 30093597)
- ARHGEF26: single-cell sequencing (PMID 30093597)
- ARHGEF3: single-cell sequencing (PMID 30093597)
- ARHGEF39: single-cell sequencing (PMID 30093597)
- ARHGEF6: single-cell sequencing (PMID 30093597)
- ARID1A: single-cell sequencing (PMID 30093597)
- ARID2: single-cell sequencing (PMID 30093597)
- ARID4A: single-cell sequencing (PMID 30093597)
- ARID4B: single-cell sequencing (PMID 30093597)
- ARID5A: single-cell sequencing (PMID 30093597)
- ARID5B: single-cell sequencing (PMID 30093597)
- ARIH1: single-cell sequencing (PMID 30093597)
- ARIH2: single-cell sequencing (PMID 30093597)
- ARIH2OS: single-cell sequencing (PMID 30093597)
- ARK2N: single-cell sequencing (PMID 30093597)
- ARL14EP (ARF like GTPase 14 effector protein): single-cell sequencing (PMID 30093597)
- ARL16: single-cell sequencing (PMID 30093597)
- ARL2BP: single-cell sequencing (PMID 30093597)
- ARL4A: single-cell sequencing (PMID 30093597)
- ARL4C: single-cell sequencing (PMID 30093597)
- ARL5A: single-cell sequencing (PMID 30093597)
- ARL5B: single-cell sequencing (PMID 30093597)
- ARL6IP1: single-cell sequencing (PMID 30093597)
- ARL6IP4: single-cell sequencing (PMID 30093597)
- ARL6IP5: single-cell sequencing (PMID 30093597)
- ARLN: single-cell sequencing (PMID 30093597)
- ARMC1: single-cell sequencing (PMID 30093597)
- ARMC5: single-cell sequencing (PMID 30093597)
- ARMCX3: single-cell sequencing (PMID 30093597)
- ARPC1B: single-cell sequencing (PMID 30093597)
- ARPC2: single-cell sequencing (PMID 30093597)
- ARPC3: single-cell sequencing (PMID 30093597)
- ARPC4: single-cell sequencing (PMID 30093597)
- ARPC5: single-cell sequencing (PMID 30093597)
- ARPC5L: single-cell sequencing (PMID 30093597)
- ARPP19: single-cell sequencing (PMID 30093597)
- ARRB2: single-cell sequencing (PMID 30093597)
- ARRDC1: single-cell sequencing (PMID 30093597)
- ARRDC2: single-cell sequencing (PMID 30093597)
- ASAP1: single-cell sequencing (PMID 30093597)
- ASB1: single-cell sequencing (PMID 30093597)
- ASB2 (ankyrin repeat and SOCS box containing 2): single-cell sequencing (PMID 30093597)
- ASB8: single-cell sequencing (PMID 30093597)
- ASCC1: single-cell sequencing (PMID 30093597)
- ASCC2: single-cell sequencing (PMID 30093597)
- ASCC3: single-cell sequencing (PMID 30093597)
- ASF1A: single-cell sequencing (PMID 30093597)
- ASH1L: single-cell sequencing (PMID 30093597)
- ASH2L: single-cell sequencing (PMID 30093597)
- ASL: single-cell sequencing (PMID 30093597)
- ASMTL: single-cell sequencing (PMID 30093597)
- ASNSD1: single-cell sequencing (PMID 30093597)
- ASXL1: single-cell sequencing (PMID 30093597)
- ATAD1: single-cell sequencing (PMID 30093597)
- ATAD2: single-cell sequencing (PMID 30093597)
- ATAD2B: single-cell sequencing (PMID 30093597)
- ATAD3A (ATPase family AAA domain containing 3A): single-cell sequencing (PMID 30093597)
- ATAD3B: single-cell sequencing (PMID 30093597)
- ATAD3C: single-cell sequencing (PMID 30093597)
- ATF1: single-cell sequencing (PMID 30093597)
- ATF2 (activating transcription factor 2): single-cell sequencing (PMID 30093597)
- ATF4: single-cell sequencing (PMID 30093597)
- ATF6B (activating transcription factor 6 beta): single-cell sequencing (PMID 30093597)
- ATF7IP: single-cell sequencing (PMID 30093597)
- ATF7IP2: single-cell sequencing (PMID 30093597)
- ATG10 (autophagy related 10): single-cell sequencing (PMID 30093597)
- ATG101: single-cell sequencing (PMID 30093597)
- ATG12: single-cell sequencing (PMID 30093597)
- ATG13 (autophagy related 13): single-cell sequencing (PMID 30093597)
- ATG2A: single-cell sequencing (PMID 30093597)
- ATG4B: single-cell sequencing (PMID 30093597)
- ATG4D: single-cell sequencing (PMID 30093597)
- ATG5: single-cell sequencing (PMID 30093597)
- ATG9A: single-cell sequencing (PMID 30093597)
- ATIC: single-cell sequencing (PMID 30093597)
- ATM: single-cell sequencing (PMID 30093597)
- ATOH8: single-cell sequencing (PMID 30093597)
- ATOSA: single-cell sequencing (PMID 30093597)
- ATOX1: single-cell sequencing (PMID 30093597)
- ATP11B: single-cell sequencing (PMID 30093597)
- ATP1B3 (ATPase Na+/K+ transporting subunit beta 3): single-cell sequencing (PMID 30093597)
- ATP1B4: single-cell sequencing (PMID 30093597)
- ATP2A3: single-cell sequencing (PMID 30093597)
- ATP2B1: single-cell sequencing (PMID 30093597)
- ATP2B4 (ATPase plasma membrane Ca2+ transporting 4): single-cell sequencing (PMID 30093597)
- ATP5F1A: reported as ATP5A1; single-cell sequencing (PMID 30093597)
- ATP5F1B: reported as ATP5B; single-cell sequencing (PMID 30093597)
- ATP5F1C: reported as ATP5C1; single-cell sequencing (PMID 30093597)
- ATP5F1D: reported as ATP5D; single-cell sequencing (PMID 30093597)
- ATP5F1E: reported as ATP5E; single-cell sequencing (PMID 30093597)
- ATP5F1EP2: reported as ATP5EP2; single-cell sequencing (PMID 30093597)
- ATP5IF1: reported as ATPIF1; single-cell sequencing (PMID 30093597)
- ATP5MC1 (ATP synthase membrane subunit c locus 1): reported as ATP5G1; single-cell sequencing (PMID 30093597)
- ATP5MC2: reported as ATP5G2; single-cell sequencing (PMID 30093597)
- ATP5MC3: reported as ATP5G3; single-cell sequencing (PMID 30093597)
- ATP5ME: reported as ATP5I; single-cell sequencing (PMID 30093597)
- ATP5MF (ATP synthase membrane subunit f): reported as ATP5J2; single-cell sequencing (PMID 30093597)
- ATP5MG: reported as ATP5L; single-cell sequencing (PMID 30093597)
- ATP5MGL: reported as ATP5L2; single-cell sequencing (PMID 30093597)
- ATP5MJ: reported as C14orf2; single-cell sequencing (PMID 30093597)
- ATP5MK: reported as USMG5; single-cell sequencing (PMID 30093597)
- ATP5PB: reported as ATP5F1; single-cell sequencing (PMID 30093597)
- ATP5PD: reported as ATP5H; single-cell sequencing (PMID 30093597)
- ATP5PF (ATP synthase peripheral stalk subunit F6): reported as ATP5J; single-cell sequencing (PMID 30093597)
- ATP5PO: reported as ATP5O; single-cell sequencing (PMID 30093597)
- ATP6AP2: single-cell sequencing (PMID 30093597)
- ATP6V0E1: single-cell sequencing (PMID 30093597)
- ATP6V0E2: single-cell sequencing (PMID 30093597)
- ATP6V1D: single-cell sequencing (PMID 30093597)
- ATP6V1E1: single-cell sequencing (PMID 30093597)
- ATP6V1F: single-cell sequencing (PMID 30093597)
- ATP6V1G1: single-cell sequencing (PMID 30093597)
- ATP8A1: single-cell sequencing (PMID 30093597)
- ATR (ATR checkpoint kinase): single-cell sequencing (PMID 30093597)
- ATRAID: single-cell sequencing (PMID 30093597)
- ATRX (ATRX chromatin remodeler): single-cell sequencing (PMID 30093597)
- ATXN10: single-cell sequencing (PMID 30093597)
- ATXN2L: single-cell sequencing (PMID 30093597)
- ATXN3: single-cell sequencing (PMID 30093597)
- ATXN7L3B: single-cell sequencing (PMID 30093597)
- ATXN8OS: single-cell sequencing (PMID 30093597)
- AUP1: single-cell sequencing (PMID 30093597)
- AURKA (aurora kinase A): single-cell sequencing (PMID 30093597)
- AURKAIP1 (aurora kinase A interacting protein 1): single-cell sequencing (PMID 30093597)
- AUTS2: single-cell sequencing (PMID 30093597)
- AXIN1 (axin 1): single-cell sequencing (PMID 30093597)
- B2M: single-cell sequencing (PMID 30093597)
- B3GALNT2: single-cell sequencing (PMID 30093597)
- B3GALT2: single-cell sequencing (PMID 30093597)
- B3GALT6: single-cell sequencing (PMID 30093597)
- B3GAT3: single-cell sequencing (PMID 30093597)
- B3GLCT: single-cell sequencing (PMID 30093597)
- B3GNT2: single-cell sequencing (PMID 30093597)
- B3GNT7: single-cell sequencing (PMID 30093597)
- B4GALT1: single-cell sequencing (PMID 30093597)
- B4GALT4: single-cell sequencing (PMID 30093597)
- BAALC: single-cell sequencing (PMID 30093597)
- BABAM1 (BRISC and BRCA1 A complex member 1): single-cell sequencing (PMID 30093597)
- BABAM2: reported as BRE; single-cell sequencing (PMID 30093597)
- BACC1 (BPTF associated chromatin complex component 1): single-cell sequencing (PMID 30093597)
- BAD: single-cell sequencing (PMID 30093597)
- BAG1: single-cell sequencing (PMID 30093597)
- BAG2: single-cell sequencing (PMID 30093597)
- BAG6: single-cell sequencing (PMID 30093597)
- BAIAP2L2: single-cell sequencing (PMID 30093597)
- BAIAP3: single-cell sequencing (PMID 30093597)
- BAK1: single-cell sequencing (PMID 30093597)
- BAMBI: single-cell sequencing (PMID 30093597)
- BANF1: single-cell sequencing (PMID 30093597)
- BANP (BTG3 associated nuclear protein): single-cell sequencing (PMID 30093597)
- BAP1: single-cell sequencing (PMID 30093597)
- BATF: single-cell sequencing (PMID 30093597)
- BAX: single-cell sequencing (PMID 30093597)
- BAZ1A: single-cell sequencing (PMID 30093597)
- BAZ1B: single-cell sequencing (PMID 30093597)
- BAZ2A: single-cell sequencing (PMID 30093597)
- BAZ2B: single-cell sequencing (PMID 30093597)
- BBLN: reported as C9orf16; single-cell sequencing (PMID 30093597)
- BBX: single-cell sequencing (PMID 30093597)
- BCAP31: single-cell sequencing (PMID 30093597)
- BCAS1 (brain enriched myelin associated protein 1): single-cell sequencing (PMID 30093597)
- BCAS2: single-cell sequencing (PMID 30093597)
- BCAS3: single-cell sequencing (PMID 30093597)
- BCAS4 (breast carcinoma amplified sequence 4): single-cell sequencing (PMID 30093597)
- BCL11B: single-cell sequencing (PMID 30093597)
- BCL2L11: single-cell sequencing (PMID 30093597)
- BCL2L12 (BCL2 like 12): single-cell sequencing (PMID 30093597)
- BCL2L13: single-cell sequencing (PMID 30093597)
- BCL3: single-cell sequencing (PMID 30093597)
- BCL7B: single-cell sequencing (PMID 30093597)
- BCL9: single-cell sequencing (PMID 30093597)
- BCLAF1: single-cell sequencing (PMID 30093597)
- BDP1: single-cell sequencing (PMID 30093597)
- BEST1: single-cell sequencing (PMID 30093597)
- BEX4: single-cell sequencing (PMID 30093597)
- BFAR: single-cell sequencing (PMID 30093597)
- BHLHE40 (basic helix-loop-helix family member e40): single-cell sequencing (PMID 30093597)
- BICDL1: reported as CCDC64; single-cell sequencing (PMID 30093597)
- BICRAL: reported as GLTSCR1L; single-cell sequencing (PMID 30093597)
- BID: single-cell sequencing (PMID 30093597)
- BIN1 (bridging integrator 1): single-cell sequencing (PMID 30093597)
- BIN2: single-cell sequencing (PMID 30093597)
- BIN3: single-cell sequencing (PMID 30093597)
- BIRC2 (baculoviral IAP repeat containing 2): single-cell sequencing (PMID 30093597)
- BIRC3: single-cell sequencing (PMID 30093597)
- BIRC6: single-cell sequencing (PMID 30093597)
- BISPR: single-cell sequencing (PMID 30093597)
- BIVM (basic, immunoglobulin-like variable motif containing): single-cell sequencing (PMID 30093597)
- BLM: single-cell sequencing (PMID 30093597)
- BLOC1S1: single-cell sequencing (PMID 30093597)
- BLOC1S2: single-cell sequencing (PMID 30093597)
- BLOC1S4: single-cell sequencing (PMID 30093597)
- BLOC1S5: single-cell sequencing (PMID 30093597)
- BLTP1: single-cell sequencing (PMID 30093597)
- BMAL1: single-cell sequencing (PMID 30093597)
- BMS1: single-cell sequencing (PMID 30093597)
- BMX: single-cell sequencing (PMID 30093597)
- BNIP2: single-cell sequencing (PMID 30093597)
- BNIPL: single-cell sequencing (PMID 30093597)
- BOD1L1 (biorientation of chromosomes in cell division 1 like 1): single-cell sequencing (PMID 30093597)
- BOLA2B: single-cell sequencing (PMID 30093597)
- BOLA3: single-cell sequencing (PMID 30093597)
- BOP1: single-cell sequencing (PMID 30093597)
- BORCS7: single-cell sequencing (PMID 30093597)
- BPNT2 (3'(2'), 5'-bisphosphate nucleotidase 2): reported as IMPAD1; single-cell sequencing (PMID 30093597)
- BPTF: single-cell sequencing (PMID 30093597)
- BRAF: single-cell sequencing (PMID 30093597)
- BRAP: single-cell sequencing (PMID 30093597)
- BRAT1: single-cell sequencing (PMID 30093597)
- BRCA1: single-cell sequencing (PMID 30093597)
- BRD1: single-cell sequencing (PMID 30093597)
- BRD10 (bromodomain containing 10): single-cell sequencing (PMID 30093597)
- BRD2: single-cell sequencing (PMID 30093597)
- BRD3: single-cell sequencing (PMID 30093597)
- BRD4 (bromodomain containing 4): single-cell sequencing (PMID 30093597)
- BRD7: single-cell sequencing (PMID 30093597)
- BRD8: single-cell sequencing (PMID 30093597)
- BRD9: single-cell sequencing (PMID 30093597)
- BRF1: single-cell sequencing (PMID 30093597)
- BRK1: single-cell sequencing (PMID 30093597)
- BRMS1: single-cell sequencing (PMID 30093597)
- BROX: single-cell sequencing (PMID 30093597)
- BRPF3: single-cell sequencing (PMID 30093597)
- BRWD1: single-cell sequencing (PMID 30093597)
- BSG: single-cell sequencing (PMID 30093597)
- BST2: single-cell sequencing (PMID 30093597)
- BTBD1: single-cell sequencing (PMID 30093597)
- BTBD10: single-cell sequencing (PMID 30093597)
- BTF3: single-cell sequencing (PMID 30093597)
- BTF3L4: single-cell sequencing (PMID 30093597)
- BTG1: single-cell sequencing (PMID 30093597)
- BTG2: single-cell sequencing (PMID 30093597)
- BTG3: single-cell sequencing (PMID 30093597)
- BTN3A1: single-cell sequencing (PMID 30093597)
- BTN3A2: single-cell sequencing (PMID 30093597)
- BTN3A3: single-cell sequencing (PMID 30093597)
- BUB3: single-cell sequencing (PMID 30093597)
- BUD13: single-cell sequencing (PMID 30093597)
- BUD23: reported as WBSCR22; single-cell sequencing (PMID 30093597)
- BUD31: single-cell sequencing (PMID 30093597)
- BZW1: single-cell sequencing (PMID 30093597)
- BZW2: single-cell sequencing (PMID 30093597)
- C11orf21: single-cell sequencing (PMID 30093597)
- C11orf58: single-cell sequencing (PMID 30093597)
- C11orf98: single-cell sequencing (PMID 30093597)
- C12orf43: single-cell sequencing (PMID 30093597)
- C12orf57: single-cell sequencing (PMID 30093597)
- C12orf75: single-cell sequencing (PMID 30093597)
- C14orf119: single-cell sequencing (PMID 30093597)
- C15orf40: single-cell sequencing (PMID 30093597)
- C16orf54 (chromosome 16 open reading frame 54): single-cell sequencing (PMID 30093597)
- C18orf21: single-cell sequencing (PMID 30093597)
- C19orf12: single-cell sequencing (PMID 30093597)
- C19orf48P: single-cell sequencing (PMID 30093597)
- C19orf53: single-cell sequencing (PMID 30093597)
- C1D: single-cell sequencing (PMID 30093597)
- C1GALT1: single-cell sequencing (PMID 30093597)
- C1orf174: single-cell sequencing (PMID 30093597)
- C1orf21: single-cell sequencing (PMID 30093597)
- C1orf52: single-cell sequencing (PMID 30093597)
- C1orf56: single-cell sequencing (PMID 30093597)
- C1QBP (complement C1q binding protein): single-cell sequencing (PMID 30093597)
- C20orf144: single-cell sequencing (PMID 30093597)
- C21orf91 (chromosome 21 open reading frame 91): single-cell sequencing (PMID 30093597)
- C22orf39: single-cell sequencing (PMID 30093597)
- C3orf38 (chromosome 3 open reading frame 38): single-cell sequencing (PMID 30093597)
- C4orf33: single-cell sequencing (PMID 30093597)
- C5orf22: single-cell sequencing (PMID 30093597)
- C5orf63: single-cell sequencing (PMID 30093597)
- C6orf47: single-cell sequencing (PMID 30093597)
- C6orf62: single-cell sequencing (PMID 30093597)
- C6orf89: single-cell sequencing (PMID 30093597)
- C8orf76: single-cell sequencing (PMID 30093597)
- C9orf78: single-cell sequencing (PMID 30093597)
- C9orf85: single-cell sequencing (PMID 30093597)
- CA2: single-cell sequencing (PMID 30093597)
- CA5B: single-cell sequencing (PMID 30093597)
- CAAP1: single-cell sequencing (PMID 30093597)
- CABIN1: single-cell sequencing (PMID 30093597)
- CACNA2D4 (calcium voltage-gated channel auxiliary subunit alpha2delta 4): single-cell sequencing (PMID 30093597)
- CACYBP: single-cell sequencing (PMID 30093597)
- CALCOCO1: single-cell sequencing (PMID 30093597)
- CALCOCO2: single-cell sequencing (PMID 30093597)
- CALM1 (calmodulin 1): single-cell sequencing (PMID 30093597)
- CALM2: single-cell sequencing (PMID 30093597)
- CALM3: single-cell sequencing (PMID 30093597)
- CALR: single-cell sequencing (PMID 30093597)
- CAMK4: single-cell sequencing (PMID 30093597)
- CAMKMT: single-cell sequencing (PMID 30093597)
- CAMLG: single-cell sequencing (PMID 30093597)
- CAMTA1: single-cell sequencing (PMID 30093597)
- CAND1: single-cell sequencing (PMID 30093597)
- CANX (calnexin): single-cell sequencing (PMID 30093597)

Cell type: Natural killer T (NKT) cell, Fetal kidney
Cell Ontology: CL:0000623
Papers: Single-cell transcriptomes from human kidneys reveal the cellular identity of renal tumors. Science (New York, N.Y.) 2018 (PMID 30093597)
